Organism: Homo sapiens
Source: Harmonizome dataset Virus MINT Protein-Virus Interactions
Set type: virus
Association: protein-virus associations from curated protein interaction studies
Measurement: association by literature curation

Genes (37):
BUB1, RAN, H1-0, TP53, FBXW7, CDK2, GTF2B, CCNA2, PARP1, UBTF, PSMC5, CSNK2A1, KPNB1, CREBBP, BUB3, POLA1, PPP2R1A, TBP, RPA1, BTRC, EP300, CDK1, TEAD1, PURA, RB1,
IRS1, PPP2R1B, TAF1, KIN, KPNA2, TOP1, PPP2CA, SP1, HDAC1, RPA2, FBXW11, KPNA4

Gene list: Simian virus 40
